# negative regulation of mitochondrial mRNA catabolic process

Organism: Rattus norvegicus
Source: Gene Ontology annotations
Aspect: biological process
Evidence codes: ISO sequence orthology

Any process that stops, prevents or reduces the frequency, rate or extent of mitochondrial mRNA catabolic process.

Genes annotated directly (2):
- Lrpprc (leucine-rich pentatricopeptide repeat containing): involved in, ISO
- Slirp (SRA stem-loop interacting RNA binding protein): involved in, ISO

Identifier: GO:1905638
Synonyms: down regulation of mitochondrial mRNA catabolic process; down-regulation of mitochondrial mRNA catabolic process; downregulation of mitochondrial mRNA catabolic process
Parent terms: is a negative regulation of mitochondrial RNA catabolic process; is a negative regulation of mRNA catabolic process; is a regulation of mitochondrial mRNA catabolic process
Regulates: negatively regulates mitochondrial mRNA catabolic process
